Organism: Homo sapiens
Source: Human Protein Atlas

Genes (121):
- KCTD19 (potassium channel tetramerization domain containing 19): (potential, p 3.19e-4)
- SENP6 (SUMO specific peptidase 6): (potential, p 7.75e-4)
- TNFAIP6 (TNF alpha induced protein 6): (potential, p 3.85e-5)
- TAGLN3 (transgelin 3): (potential, p 5.19e-5)
- PRSS2 (serine protease 2): (potential, p 1.19e-4)
- EPPIN (epididymal peptidase inhibitor): (potential, p 1.80e-4)
- SPMIP1 (sperm microtubule inner protein 1): (potential, p 3.83e-4)
- SERTAD2 (SERTA domain containing 2): (potential, p 3.37e-4)
- HIPK3 (homeodomain interacting protein kinase 3): (potential, p 9.54e-5)
- GPRIN2 (G protein regulated inducer of neurite outgrowth 2): (potential, p 8.29e-4)
- MTMR10 (myotubularin related protein 10): (potential, p 9.01e-4)
- TMEM63C (transmembrane protein 63C): (potential, p 2.92e-4)
- CHODL (chondrolectin): (potential, p 5.12e-4)
- CAPN12 (calpain 12): (potential, p 8.16e-4)
- SPATS2L (spermatogenesis associated serine rich 2 like): (potential, p 2.86e-5)
- SNCG (synuclein gamma): (potential, p 4.96e-4)
- PSMC4 (proteasome 26S subunit, ATPase 4): (potential, p 6.89e-5)
- DLL3 (delta like canonical Notch ligand 3): (potential, p 4.99e-5)
- CBLN2 (cerebellin 2 precursor): (potential, p 6.45e-4)
- PIWIL4 (piwi like RNA-mediated gene silencing 4): (potential, p 8.68e-7)
- DMRT3 (doublesex and mab-3 related transcription factor 3): (potential, p 9.58e-4)
- SEC16B (SEC16 homolog B, endoplasmic reticulum export factor): (potential, p 6.75e-4)
- SST (somatostatin): (potential, p 3.31e-4)
- SPIRE1 (spire type actin nucleation factor 1): (potential, p 7.62e-4)
- TUBB4A (tubulin beta 4A class IVa): (potential, p 2.36e-4)
- TRPC1 (transient receptor potential cation channel subfamily C member 1): (potential, p 9.75e-5)
- ENSG00000285082: (potential, p 1.53e-5)
- EEF1A2 (eukaryotic translation elongation factor 1 alpha 2): (potential, p 2.26e-4)
- ABCC6 (ATP binding cassette subfamily C member 6): (potential, p 2.79e-5)
- AK5 (adenylate kinase 5): (potential, p 5.55e-4)
- MT1A (metallothionein 1A): (potential, p 5.46e-5)
- COL22A1 (collagen type XXII alpha 1 chain): (potential, p 3.01e-6)
- PTBP2 (polypyrimidine tract binding protein 2): (potential, p 6.87e-4)
- CLDN22 (claudin 22): (potential, p 6.66e-5)
- DDC (dopa decarboxylase): (potential, p 2.27e-4)
- SIX3 (SIX homeobox 3): (potential, p 4.61e-5)
- TRIO (trio Rho guanine nucleotide exchange factor): (potential, p 2.58e-4)
- ADAMTS14 (ADAM metallopeptidase with thrombospondin type 1 motif 14): (potential, p 7.77e-4)
- CPNE8 (copine 8): (potential, p 4.62e-4)
- HPSE (heparanase): (potential, p 6.82e-4)
- INAVA (innate immunity activator): (potential, p 6.15e-4)
- CLTCL1 (clathrin heavy chain like 1): (potential, p 7.40e-4)
- ANO6 (anoctamin 6): (potential, p 7.54e-4)
- SLC35D1 (solute carrier family 35 member D1): (potential, p 3.33e-4)
- SSX2B (SSX family member 2B): (potential, p 6.08e-4)
- ATG4A (autophagy related 4A cysteine peptidase): (potential, p 7.00e-4)
- SPESP1 (sperm equatorial segment protein 1): (potential, p 2.98e-4)
- CDH18 (cadherin 18): (potential, p 3.09e-4)
- AOC1 (amine oxidase copper containing 1): (potential, p 9.51e-4)
- PDE8A (phosphodiesterase 8A): (potential, p 4.87e-6)
- EN1 (engrailed homeobox 1): (potential, p 2.99e-4)
- HOXB9 (homeobox B9): (potential, p 3.24e-4)
- RAB7B (RAB7B, member RAS oncogene family): (potential, p 2.04e-4)
- CNGB1 (cyclic nucleotide gated channel subunit beta 1): (potential, p 8.66e-4)
- ACAA2 (acetyl-CoA acyltransferase 2): (potential, p 6.52e-4)
- GADL1 (GAD like acidic amino acid decarboxylase 1): (potential, p 1.26e-4)
- ABHD3 (abhydrolase domain containing 3, phospholipase): (potential, p 4.96e-4)
- CELF4 (CUGBP Elav-like family member 4): (potential, p 1.68e-5)
- TMEM270 (transmembrane protein 270): (potential, p 8.36e-4)
- MBNL3 (muscleblind like splicing regulator 3): (potential, p 4.86e-4)
- MT1M (metallothionein 1M): (potential, p 6.27e-4)
- TUBB6 (tubulin beta 6 class V): (potential, p 5.09e-4)
- MGAT4A (alpha-1,3-mannosyl-glycoprotein 4-beta-N-acetylglucosaminyltransferase A): (potential, p 1.30e-4)
- ANKRD34B (ankyrin repeat domain 34B): (potential, p 1.25e-4)
- SRGAP1 (SLIT-ROBO Rho GTPase activating protein 1): (potential, p 9.13e-5)
- LMO3 (LIM domain only 3): (potential, p 3.45e-5)
- STX1A (syntaxin 1A): (potential, p 5.05e-7)
- PLBD1 (phospholipase B domain containing 1): (potential, p 1.90e-5)
- ZNF230 (zinc finger protein 230): (potential, p 4.02e-4)
- B4GALNT1 (beta-1,4-N-acetyl-galactosaminyltransferase 1): (potential, p 8.39e-4)
- PDCL2 (phosducin like 2): (potential, p 7.93e-5)
- DHDH (dihydrodiol dehydrogenase): (potential, p 6.77e-4)
- HPD (4-hydroxyphenylpyruvate dioxygenase): (potential, p 4.25e-4)
- PANX2 (pannexin 2): (potential, p 2.99e-4)
- SCPEP1 (serine carboxypeptidase 1): (potential, p 3.08e-4)
- ZNF730 (zinc finger protein 730): (potential, p 5.02e-5)
- EFNA5 (ephrin A5): (potential, p 6.16e-4)
- CCNE2 (cyclin E2): (potential, p 4.17e-4)
- AIM2 (absent in melanoma 2): (potential, p 3.63e-4)
- RAB11FIP5 (RAB11 family interacting protein 5): (potential, p 9.55e-4)
- NOTO (notochord homeobox): (potential, p 1.79e-4)
- PLK3 (polo like kinase 3): (potential, p 6.00e-5)
- COBLL1 (cordon-bleu WH2 repeat protein like 1): (potential, p 6.97e-6)
- LRRC75A (leucine rich repeat containing 75A): (potential, p 4.97e-4)
- ZNF846 (zinc finger protein 846): (potential, p 6.77e-4)
- RNPC3 (RNA binding region (RNP1, RRM) containing 3): (potential, p 6.70e-4)
- EPS15 (epidermal growth factor receptor pathway substrate 15): (potential, p 5.71e-5)
- VSTM2B (V-set and transmembrane domain containing 2B): (potential, p 2.75e-4)
- C3orf49 (chromosome 3 open reading frame 49): (potential, p 3.91e-4)
- FABP6 (fatty acid binding protein 6): (potential, p 4.83e-4)
- CKMT1B (creatine kinase, mitochondrial 1B): (potential, p 4.45e-4)
- STEAP1B (STEAP family member 1B): (potential, p 3.55e-6)
- PTPRE (protein tyrosine phosphatase receptor type E): (potential, p 6.24e-5)
- SLC22A17 (solute carrier family 22 member 17): (potential, p 5.60e-4)
- ZNF404 (zinc finger protein 404): (potential, p 6.81e-4)
- RAB5IF (RAB5 interacting factor): (potential, p 1.09e-4)
- PPP6R3 (protein phosphatase 6 regulatory subunit 3): (potential, p 4.06e-4)
- PLCD4 (phospholipase C delta 4): (potential, p 8.65e-4)
- ELOVL4 (ELOVL fatty acid elongase 4): (potential, p 1.30e-5)
- CD300E (CD300e molecule): (potential, p 9.81e-4)
- SNTA1 (syntrophin alpha 1): (potential, p 6.13e-4)
- PXDC1 (PX domain containing 1): (potential, p 6.54e-4)
- VNN1 (vanin 1): (potential, p 5.64e-4)
- ELOVL7 (ELOVL fatty acid elongase 7): (potential, p 8.13e-4)
- SLITRK4 (SLIT and NTRK like family member 4): (potential, p 7.25e-5)
- ITGB1BP1 (integrin subunit beta 1 binding protein 1): (potential, p 2.94e-4)
- THEM5 (thioesterase superfamily member 5): (potential, p 8.42e-4)
- APOBEC3A (apolipoprotein B mRNA editing enzyme catalytic subunit 3A): (potential, p 3.75e-4)
- ARX (aristaless related homeobox): (potential, p 5.28e-4)
- ZNF85 (zinc finger protein 85): (potential, p 9.25e-4)
- NPR1 (natriuretic peptide receptor 1): (potential, p 6.09e-4)
- ELMOD1 (ELMO domain containing 1): (potential, p 3.78e-4)
- TTK (TTK protein kinase): (potential, p 5.53e-4)
- VTCN1 (V-set domain containing T cell activation inhibitor 1): (potential, p 2.25e-4)
- PTX3 (pentraxin 3): (potential, p 2.12e-5)
- CCZ1B (CCZ1B vacuolar protein trafficking and biogenesis associated): (potential, p 4.44e-4)
- BARX1 (BARX homeobox 1): (potential, p 5.12e-4)
- ZNF706 (zinc finger protein 706): (potential, p 2.49e-4)
- DPY19L2 (dpy-19 like 2): (potential, p 7.63e-4)
- PHACTR2 (phosphatase and actin regulator 2): (potential, p 1.94e-4)
- ADRA1B (adrenoceptor alpha 1B): (potential, p 7.17e-4)

Gene class: Unfavorable prognostic genes in Uterine Corpus Endometrial Carcinoma (TCGA)
